GO term: ADP-D-ribose modification-dependent protein binding
Species: Bos taurus
Database: Gene Ontology annotations
Description: Binding to a protein upon ADP-ribosylation of the target protein.
Identifier: GO:0160002
Parent terms: is a modification-dependent protein binding
Child terms with annotated genes: poly-ADP-D-ribose modification-dependent protein binding (3)
Aspect: molecular function
Evidence codes: IEA electronic annotation; ISS sequence or structural similarity

Genes annotated directly (2):
- APLF (aprataxin and PNKP like factor): enables, ISS
- MACROH2A1 (macroH2A.1 histone): enables, IEA

Further genes annotated to more specific terms (3):
- CGAS (cyclic GMP-AMP synthase)
- CHD1L (chromodomain helicase DNA binding protein 1 like)
- PARP2 (poly(ADP-ribose) polymerase 2)
